Gene set: PMC6937844-40478 2019 870 MOESM2 ESM.xls-Feuil1-MAP3K1 MAP3K1
Species: Homo sapiens
Database: Enrichr library Rummagene kinases
Study: PMC6937844
Set type: gene sets mined from supplementary tables of open-access papers
Resource: https://rummagene.com/

Genes (48):
MRE11, MED12, NCKAP1, MAPK1, AFDN, MYOD1, MYCL, MITF, MTHFR, MFHAS1, MDM4, MTOR, MEN1, MYCLP1, MUTYH, MSH6, MBD4, MYD88, NBN, NCOR2, MED1, MET, NF2, MLH1, NCOR1,
NAV3, MEF2C, BORCS8-MEF2B, MDM2, NCKAP1L, MST1R, MYB, NFE2L2, MED16, MEF2B, MGA, NF1, MAX, NAF1, MPL, MYO3A, MCL1, MN1, MYCN, MECOM, MLH3, MSH3, MSH2
